# GO0015171 amino acid transmembrane transporter activity

Organism: Mus musculus
Source: miEAA, miRWalk GO mature

microRNAs (15):
mmu-miR-122-5p, mmu-miR-124-3p, mmu-miR-136-5p, mmu-miR-149-5p, mmu-miR-15a-5p, mmu-miR-17-5p, mmu-miR-181a-5p, mmu-miR-19b-3p, mmu-miR-24-3p, mmu-miR-26a-5p, mmu-miR-301b-3p, mmu-miR-30e-5p, mmu-miR-340-5p, mmu-miR-425-5p, mmu-miR-7b-5p
